PRKCB (protein kinase C beta)
Homo sapiens, KEA3, Cheng.PPI library

Content: binding partners compiled by Cheng and colleagues

Interacting proteins (82):
AFAP1 ANXA2 ANXA7 BMPR2 BTK CARD11 CASR CD5 CHAT CHUK CISH CSF2RB CYTH2 DAB2 DVL2 EIF4E EIF6 EPB41 GABRB2 GABRG2 GAP43 GCNT1 GJA1 GNA12 GNA13
GRIN1 GRIN2B GRIN2D GRK2 GRM5 GSK3A GSK3B H3C1 HABP4 HDAC2 HSPA4 IFNAR2 IKBKB IKBKG ITGB2 ITGB7 KIT LMNB1 LST1 MAPK6 MARCKS MKI67 NCAM1 NCF1 NRGN
NUMB OCLN PA2G4 PDLIM5 PDLIM7 PDPK1 PEBP1 PPP2CB PTPN11 RACK1 RASGRP3 RB1 RBCK1 RGS2 RIGI RIPK4 RNF31 RRAD S100A9 SCN9A SDC2 SPTAN1 SRY STXBP1 SYT6
TIAM1 TINF2 TOP2A TRIM41 VTN YWHAG ZMYND8
